# carnitine O-acetyltransferase activity

Organism: Caenorhabditis elegans
Source: Gene Ontology annotations
Aspect: molecular function
Evidence codes: IBA biological aspect of ancestor

Catalysis of the reaction: acetyl-CoA + carnitine = (R)-O-acetylcarnitine + CoA.

Genes annotated directly (1):
- B0395.3 (Choline/carnitine acyltransferase domain-containing protein): enables, IBA

Identifier: GO:0004092
Parent terms: is a carnitine O-acyltransferase activity; is a O-acetyltransferase activity
